Organism: Homo sapiens
Source: Harmonizome dataset DisGeNET Gene-Disease Associations
Set type: disease
Association: gene-disease associations curated from genetic association studies
Measurement: genetic association by data aggregation from genome-wide association and other genetic association studies

Genes (45):
AGO2 AKT1 ANXA1 AR BIRC5 CADM1 CASP3 CASP8 CD274 CDKN2A CEACAM19 CSN1S1 DNMT3B EGF EGFR FAT1 FHIT GPS1 HRAS KLK3 KRAS MGMT MMP1 MRC1 PIK3CA
PIK3CB PIK3CD PIK3CG PPARG PTHLH RASSF1 RASSF2 RPL6 RPS29 RUNX3 SLC8A1 SMUG1 SOX9 THBS1 TLR4 TNFSF10 TP53 TRIAP1 TYMS WASHC4

Gene list: Penis Carcinoma
A penile cancer that is located_in the skin or tissues of the penis. (Human Disease Ontology, DOID_3449)
Link: https://www.disgenet.org/browser/0/1/0/C0853105
